ZNF674 (zinc finger protein 674)
Homo sapiens, ChEA3 tissue library, muscle

Content: genes co-expressed with the factor in samples of this tissue

Co-expressed genes (300):
ZNF506, ZNF891, ZNF440, C2orf92, LRRC57, NANOG, HYKK, ZNF383, ZNF430, MRPS17P1, RP11-111M22.2, SPIB, ZNF713, TSPAN10, CATSPER2, GABPB2, SLC35E3, TCF23, SPN, ZNF527, ZNF101, ZNF665, HINFP, DLEU1, MORN3,
PPP5D1P, ZNF429, PLPP2, ZNF549, SGK3, LRRC74B, SHPRH, ZNF347, LY9, C2orf81, GPALPP1, MTO1, RPS6KA5, CFAP74, TSLIG3C, KIN, CA5A, CYP4F8, ZBTB25, SLC60A2, ZNF169, KIR3DX1, CAPS, DISP2, ZNF483,
GTF2IP7, CTB-134H23.3, ZBTB8B, CTCFL, RP11-9J18.1, FAM221A, ZNF793, SEC14L6, ZNF26, TYW5, ZNF225, ZNF70, CCL22, RP11-551L14.4, SPIRE2, NPFFR1, RP11-307A17.2, ZNF791, SSTR2, IL12RB1, ZNF283, ZNF431, MPLKIP, ZNF557, ZNF675,
ZNF493, PEX26, HCAR1, NWD1, NCMAP, LINC02898, RP5-1000K24.2, ZBTB8A, SCART1, UGT1A1, PAAF1, MCF2L2, TMEM192, SANBR, ZNF546, CASP10, RP11-586D19.1, ZC3H12D, ZNF774, CFAP221, PDE12, IKZF3, FAM227A, RP11-386I23.1, ZNF382,
SLC27A5, CRX, AP3B2, GPR82, METTL2B, ZNF490, AC073333.1, SLC25A16, THAP6, CHST12, USP8, WHAMMP3, NLRP12, HAMP, SH2D3A, CTD-2026D20.3, TMEM116, SPP2, KIF6, ZNF200, PDZD7, ZNF234, YWHAQP5, MACROD2, FBXO27,
RP11-58E21.1, ABCC9, HELB, CCDC30, CATSPERG, PKD1L2, OR7D2, ZFP14, MLANA, ZNF280D, FRRS1L, ACBD7, SCLY, ZNF829, FAM106A, SLFN12L, RP5-1063M23.3, BCAS4, RP11-47I22.4, MYO15A, RP11-526A4.1, MYCBPAP, SCAI, BCLAF3, GFI1B,
ZNF562, P2RX5-TAX1BP3, PXMP4, TRAPPC2, METTL8, KRABD5, HTRA4, C12orf76, CYP1A2, CATSPERB, TMEM236, ZNF19, RP1-76C18.1, C15orf40, CRYBB2P1, SACK1F, CTRC, PLEKHD1, RBM28, SPATA6L, GOLGA8R, TAF8, RP11-124L9.2, RP11-484L7.2, CCR4,
MEIOC, SLC14A2, ALPK1, OLA1P3, ALG11, TSEN2, RP11-286N22.8, ARL17B, AC110926.4, ZNF765, AGO3, PDE6A, FBXL20, SNX29P2, CCDC144BP, ZNF426, ZNF445, CA5B, ZNF8, NOPCHAP1, ZNF554, AL354822.1, SMG1P7, IZUMO1, PIGL,
VTI1A, ANKLE1, SAG, GRM6, SFXN2, CFAP97D1, C9orf85, PCDHGA8, AC156455.2, EFCAB11, RPAP2, ZNF37A, CCL28, ITK, BCL2L14, LAT2, POU5F2, ZNF264, DNAAF1, ZNF44, ZNF7, CLN3, RILPL2, ZNF100, ZNF814,
SIGLEC10, CEACAM22P, KLRK1, LRTOMT, HSD17B2, SLC28A2, C4BPB, TCEANC, ZNF780A, NOX5, ZNF620, CDC20B, ZKSCAN3, ERVW-1, CCDC171, WDR31, ZNF766, SLC26A8, AKR1B15, ATP9B, LAIR1, NIBAN3, STRC, LCN15, GLB1L3,
ANKS4B, TPH2, ZNF626, CTD-2554C21.2, YIPF4, CLEC2D, TTC16, TMC2, RP11-169L17.3, LINS1, MCPH1, UPB1, FMO5, POC1B, RP11-226E21.4, TMEM105, AC073065.3, CLN5, SLC4A5, LCLAT1, GTPBP10, C12orf60, ZNF208, HAP1, GSTO2,
ZNF844, AC016712.1, LYPD5, RNFT2, CDKL5, ZNF470, USP49, MARVELD3, RP5-1198O20.5, XPNPEP3, PTH2R, F2RL3, NAPG, ZNF585A, ADH4, PTPN7, KCNMB1, LRIG2, MEFV, GK5, GYG2P1, EFCAB3, AC008072.1, CYP2B7P, MAP3K13
